microRNA set: AAGGUGC
Species: Mus musculus
Database: miEAA, miRBase Seed family mature

microRNAs (2):
mmu-miR-18b-5p mmu-miR-18a-5p
